# Inspiratory crackles

Organism: Homo sapiens
Source: Human Phenotype Ontology gene annotations

Crackles that are heard during the inspiratory phase.

Genes with this phenotype in their diseases (1):
- POT1 (protection of telomeres 1): pulmonary fibrosis and/or bone marrow failure syndrome, telomere-related, 8 (OMIM:620367, 4/4)

Identifier: HP:0031996
Parent terms: is a Crackles
